Oreochromis urolepis hornorum: curated Gene Ontology annotations
Source: UniProt-GOA
Evidence codes: IMP mutant phenotype

growth hormone receptor binding (molecular function, GO:0005131)
- A3FEU9 (Somatotropin): enables, IMP PMID:9475405
